# ethylmorphine pharmacodynamics pathway

Organism: Rattus norvegicus
Source: Rat Genome Database Pathway Ontology annotations
Evidence codes: ISO sequence orthology

The pathway of ethylmorphine-target interaction and of the biochemical or physiological responses to drug. Genetic variations can cause differences in the response of the organism to the drug.

Genes annotated directly: ISO from SMPDB (30):
Slc6a4 Scn1b Atp1a1 Cacna1a Adra1a Chrna4 Cacnb1 Chrnb2 Slc6a2 Oprm1 Cacna2d2 Fxyd2 Grin3a Atp1b1 Slc6a3 Pcsk2 Pomc Drd1 Atp1a3 Atp1a4 Atp1b4 Grin2a Atp1a2 Kcnd2 Atp1b2
Grin1 Htr1a Atp1b3 Kcnip2 Scn10a

Identifier: PW:0002527
Parent terms: is a ethylmorphine drug pathway
